Set: TG(14:1(9Z)/18:4(6Z,9Z,12Z,15Z)/20:3n6)
Species: Homo sapiens
Database: Harmonizome dataset HMDB Metabolites of Enzymes
Link: http://www.hmdb.ca/metabolites/HMDB48287
Set type: metabolite
Association: protein-metabolite associations by manual literature curation
Measurement: association by literature curation

Genes (34):
- MOGAT2 (monoacylglycerol O-acyltransferase 2)
- CES1 (carboxylesterase 1)
- CPT1B (carnitine palmitoyltransferase 1B)
- DGAT1 (diacylglycerol O-acyltransferase 1)
- CEL (carboxyl ester lipase)
- SLC27A1 (solute carrier family 27 member 1)
- MTTP (microsomal triglyceride transfer protein)
- P4HB (prolyl 4-hydroxylase subunit beta)
- APOA1 (apolipoprotein A1)
- LIPE (lipase E, hormone sensitive type)
- LIPG (lipase G, endothelial type)
- CD36 (CD36 molecule (CD36 blood group))
- CPT1A (carnitine palmitoyltransferase 1A)
- PNLIPRP1 (pancreatic lipase related protein 1)
- APOB (apolipoprotein B)
- PNPLA3 (patatin like domain 3, 1-acylglycerol-3-phosphate O-acyltransferase)
- PNPLA4 (patatin like domain 4, phospholipase and triacylglycerol lipase)
- MOGAT1 (monoacylglycerol O-acyltransferase 1)
- APOA5 (apolipoprotein A5)
- LIPC (lipase C, hepatic type)
- LPL (lipoprotein lipase)
- APOC3 (apolipoprotein C3)
- MGLL (monoglyceride lipase)
- CPT2 (carnitine palmitoyltransferase 2)
- APOE (apolipoprotein E)
- LIPF (lipase F, gastric type)
- APOA4 (apolipoprotein A4)
- LIPA (lipase A, lysosomal acid type)
- MOGAT3 (monoacylglycerol O-acyltransferase 3)
- PNLIPRP2 (pancreatic lipase related protein 2 (gene/pseudogene))
- PLB1 (phospholipase B1)
- DGAT2 (diacylglycerol O-acyltransferase 2)
- CETP (cholesteryl ester transfer protein)
- PNLIP (pancreatic lipase)
